Gene set: PMC3145766-pone.0022856.s007.xlsx-Down-reg-overrep-bp-BINGO-Unnamed 14
Species: Homo sapiens
Database: Enrichr library Rummagene signatures
Study: PMC3145766
Set type: gene sets mined from supplementary tables of open-access papers
Resource: https://rummagene.com/

Labelled down (11):
- SCO1 (synthesis of cytochrome C oxidase 1)
- DHX34 (DExH-box helicase 34)
- MRPL14 (mitochondrial ribosomal protein L14)
- DUT (deoxyuridine triphosphatase)
- CXCL16 (C-X-C motif chemokine ligand 16)
- OSTC (oligosaccharyltransferase complex non-catalytic subunit)
- IPO7 (importin 7)
- KPNB1 (karyopherin subunit beta 1)
- DHX37 (DEAH-box helicase 37)
- SCPEP1 (serine carboxypeptidase 1)
- OLFML3 (olfactomedin like 3)
